Transcription factor: ZNF518A (zinc finger protein 518A)
Species: Homo sapiens
Database: ChEA3 tissue library, all tissues
Content: genes co-expressed with the factor in samples of this tissue

Co-expressed genes (300):
RP5-937E21.8, XX-FW81066F1.2, RP11-402P6.9, YTHDF3, RP11-343C2.9, BMS1P7, SCAMP1, KIZ, RP11-1221G12.2, RP11-123K3.4, RP11-402G3.3, RP1-172N19.1, CCDC180, TUBA3D, AC097374.2, RP11-403I13.4, PPP1R2, RP11-23J9.7, FAM236A, VPS11, OR2C3, AC090958.5, TPTE, RP11-1223D19.1, CDIPTOSP,
GS1-259H13.13, CXorf51B, CCDC179, CATSPERZ, TUBA3C, TRPC5OS, RP11-382B18.5, TUBA3E, DEFB109D, NBPF1, ADAM7, FAM238A, PPP1R2B, H3-4, CTD-2547E10.6, BMS1P2, ENPP7P4, AC108938.5, CT62, RP11-248C1.3, SPTLC1P1, PDXDC1, TPTE2P2, LDC1P, AC131097.4,
H2BC1, RP11-508N22.9, CR848007.2, CSNK1G1, SERTM2, OR10R2, NBPF5P, RP11-885B4.2, STRIP1, C16orf82, SMURF2P1, HAPSTR1, ANKRD62P1, CST13P, RP11-322N21.2, TKTL2, RP11-392E22.5, ANTXRL, ANTXRLP1, TSSK1B, AC005779.2, RP11-206L10.8, CMTM2, RP11-146B14.1, RP11-119J18.1,
NFATC3, AC096579.13, AC004381.8, AC008132.13, CSPG4P11, PARGP1, PCBP2, OFD1P6Y, BMS1P3, GOLGA8M, PRIM2, LIAT1, TAOK1, AC010980.2, RP11-369J21.13, RP11-106M3.2, ADAD2, MARK2P9, UBXN8, ZBTB45P1, TMEM247, AC010547.9, TP53TG3, CFAP99, RP11-1223D19.2,
CASP8AP2, AC027682.1, BMS1P4, RP5-905H7.10, ZNF512, RP11-403I13.9, ZP3RP, TEX21P, LMOD1, PTCHD3P1, H2AC1, TRBV11-1, POM121L9P, RP11-215A19.2, RNASE11, AF011889.5, CD99P1, CSPG4P10, ANKRD18CP, ASRGL1, GS1-600G8.4, ANKRD20A5P, RP11-402P6.13, RP11-141C7.5, FAM91A1,
RP11-73B2.6, ATE1OSP, RP11-15H20.8, WFIKKN2, RP11-303G3.6, RP11-458D21.5, GARIN4, RP11-844P9.2, CCDC196, CXorf49, CXorf49B, PDZK1P1, RP11-111F5.5, CYP4F29P, FER1L5, RIOX1, AL365273.1, AC243587.1, HMGN2P5, RP11-50E11.2, RP11-903H12.5, RP11-250H24.2, AC023908.1, RNASE4, C1QTNF3-AMACR,
DEFB109A, SNX18P2, CTD-2313N18.7, CCDC200, CSPG4P5, PPP1R2P10, CCDC197, RP11-551L14.8, ALX3, DRC11L, ACKR5, RP11-505K9.4, ZNRF2P2, AL450992.6, RP4-614O4.11, CLSTN2, GPR79P, CDRT15, PPP2R2D, CERS6, ZNF705A, DCAF8L2, ABRAXAS1, PDXDC2P, NUPR2,
ZNF839, DNAJB13, FIGNL2, RALGPS2, TSGA10IP, RP11-141C7.2, POLR1HASP, CTD-2104P17.1, RP11-408E5.4, ZDHHC4P1, GFOD3P, AC093724.2, BMS1P1, CALML3, OAZ3, CDK3, RP11-213G2.1, RP11-402G3.5, GPATCH2L, R3HDM2, DCP1A, CSPG4P13, ZFP90, POTEB3, RP11-526A4.1,
RP11-58C22.1, MGAM2, FAM91A3P, RP11-495P10.10, RP11-195F19.5, HCG22, AC213203.1, BP-2171C21.2, LINC00674, RP11-295P9.13, RP3-465N24.5, SHPRH, PGBD4P3, RBMY1A1, RP11-574K11.31, PINK1, HCG27, RBM26, FAM238B, FKTN, MRPS31P5, MISFA, SUGT1P1, RP11-236F9.2, RP11-96C23.11,
CIBAR1, RP11-343C2.7, CYP4F25P, DNM1P51, OR4N2, RP11-407P15.1, RP11-574E24.3, IFT38, EIF4ENIF1, RP11-697N18.3, PPP1R2P1, ABHD16A, CEP164P1, RP11-43F13.1, LA16C-306E5.2, C11orf97, PHIP, LRRC37BP1, CHFR, SDHAP1, PAIP2, SLC25A24P1, SSUH2, SLC30A5, ANKRD18A,
PARG, ZDHHC21, OR2A9P, DENND5B, SPEM1, AC074141.3, ADAM20P1, NBPF6, CLEC12B, SULT1A3, ZNF550, WASHC2FP, PDPR, PAGE2B, AKAP17BP, RP1-283E3.4, TAF1, PRSS51, LDHAL6B, AGAP5, ZBTB44, SNRPCP16, BMS1, TDH, PDPK2P,
KIF27, OR6E1P, CCDC192, ZNF154, ADAM21, AC009120.3, TTC6, ZNF608, MYO9A, ANKEF1, ZNF280D, RPSAP41, RP11-1023L17.1, IGHVII-44-2, BMS1P21, MRPS31P4, ANKK1, TEX13C, GAPDHS, RP11-69H7.2, BBOF1, GLUD1P2, TP53TG3C, RP11-794P6.2, RP11-27I1.4
